purine ribonucleotide salvage
Macaca mulatta, Gene Ontology annotations

Any process which produces a purine ribonucleotide from derivatives of it, without de novo synthesis.

Identifier: GO:0106380
Parent terms: is a purine ribonucleotide biosynthetic process; is a purine nucleotide salvage
Child terms with annotated genes: GMP salvage (4); IMP salvage (5); AMP salvage (6)
Aspect: biological process
Evidence codes: IEA electronic annotation

Genes annotated directly (1):
- AMPD2 (adenosine monophosphate deaminase 2): involved in, IEA

Further genes annotated to more specific terms (9):
ADK, ADA, AMPD1, APRT, AMPD3, ADSS1, PRTFDC1, HPRT1, ADSL
